Organism: Aspergillus nidulans FGSC A4
Source: Gene Ontology annotations
Aspect: biological process
Evidence codes: IEA electronic annotation

Genes annotated directly (1):
- ANIA_11163 (uncharacterized protein): involved in, IEA

GO term: endoplasmic reticulum mannose trimming
Any protein alpha-1,2-demannosylation that takes place in the endoplasmic reticulum quality control compartment (ERQC).
Identifier: GO:1904380
Synonyms: ER mannose trimming; ER protein alpha-1,2-demannosylation; protein alpha-1,2-demannosylation in endoplasmic reticulum; protein alpha-1,2-demannosylation in endoplasmic reticulum quality control compartment; protein alpha-1,2-demannosylation in ER; protein alpha-1,2-demannosylation in ER quality control compartment
Parent terms: is a protein alpha-1,2-demannosylation
